microRNA set: TOMM34
Species: Homo sapiens
Database: miEAA, NPInter mature

microRNAs (22):
hsa-miR-298, hsa-miR-619-3p, hsa-miR-506-3p, hsa-miR-4297, hsa-miR-661, hsa-miR-4283, hsa-miR-195-3p, hsa-miR-125b-2-3p, hsa-miR-1260b, hsa-miR-24-2-5p, hsa-miR-16-1-3p, hsa-miR-1260a, hsa-miR-1207-3p, hsa-miR-3127-5p, hsa-miR-4254, hsa-miR-124-3p, hsa-miR-497-3p, hsa-miR-302b-3p, hsa-miR-576-3p, hsa-miR-15a-3p, hsa-miR-424-3p, hsa-miR-15b-3p
